GOMF_CYCLIC_NUCLEOTIDE_BINDING
Mus musculus, MSigDB 2026.2.Mm, GO molecular function

cyclic nucleotide binding

Exact source: GO:0030551

Members (35):
Cnbd2 Cnga1 Cnga2 Cnga3 Cnga4 Cngb1 Cngb3 Cnp Fkbp1b Gm45837 Hcn1 Nme3 Pde10a Pde11a Pde1c Pde4a Pde4b Pde4d Pde5a Pde6g Pde6h Popdc1 Popdc2 Popdc3 Prkar1a
Prkar1b Prkar2a Prkar2b Prkg1 Rapgef2 Rapgef3 Rapgef4 Rapgefl1 Slc19a1 Sting1
